# ZNF624 (zinc finger protein 624)

Organism: Homo sapiens
Source: ChEA3 tissue library, liver
Content: genes co-expressed with the factor in samples of this tissue

Co-expressed genes (300):
PAPOLG, GVQW1, KIAA1586, DPY19L1P1, PP2D1, FIG4, MLANA, G2E3, RP11-406H23.5, LSM3P5, TRPM1, PDZD9, CEP128, MTND4P14, CCDC15, ZNF227, DAOA, IPO11, LRR1, ZFP82, GS1-124K5.12, RPS2P28, NPAT, ASB7, SLC9A3P2,
RP11-79L9.2, CLHC1, UNC79, MIS18BP1, ZBTB34, JAK2, STAG1, KIAA0586, RHOQP1, CNTF, EXOC5, RP11-166O4.4, TRBV26, SP4, POLR2M, CACNA1G, RP11-731C17.1, SPAG11B, RP11-49E18.1, COQ10BP2, AGTPBP1, OR9A3P, FANCM, ARL6IP1P1, CDKL3,
HNRNPKP2, MAP4K5, TRDMT1, H4C7, C18orf54, AC002553.4, RP4-593M8.1, ZCWPW2, SLMAP, TMPRSS11F, RP11-83M16.4, PINLYP, ARMC8, RP1-69E11.3, MAGOH3P, RPS6P16, CYCSP1, PPP1R12A, CPSF2, RP11-420K14.6, ZNF45, NEDD1, GPR151, MTND5P14, CCDC83,
RP11-29O13.1, BARD1, HACE1, NDUFA5P10, RBMX2P3, CDKAL1, RP11-204E4.4, SWT1, PPEF2, GTF2IP11, AF121897.4, RP11-556O9.3, TLK1P1, RP11-775J23.2, CTD-2313N18.8, MTND5P28, CEP135, RP11-626K17.5, IGLJCOR18, USP33, ACAP2, RPL29P2, OR6S1, LRRIQ3, ACTR8,
PRDX2P1, RP11-422P24.9, MCM8, RP11-140C5.3, HNRNPRP1, RPL31P58, MAPK1IP1L, BEND6, FANCB, ZNF484, THAP12, ASS1P5, KCNIP4, PSMD12P1, RP11-62J1.3, MCHR2, NCOA1, RP1-34B20.19, AC136289.1, CTD-2528L19.4, B3GALNT1P1, RO60, NEUROG1, C1DP5, C1orf141,
TRIP11, TAF1B, PROKR1, GPATCH11, RAD51B, ALG10B, OR7E94P, TOPORS, GOLGA8VP, RP11-296E7.1, APLF, GNPDA2, CAMKMT, DCP2, IRAK1BP1, IFNW1, RALGAPA1P1, DCC, METTL25, PHB1P10, TRBV20OR9-2, RP11-157L3.3, RP4-535B20.2, CELA1, PBRM1,
TRIP4, FER, PDS5B, TMED8, USP37, NLRP8, NUP133, DENND4C, NF1P2, RP11-401N16.2, RLN1, RPS4XP8, DPY19L2, RP11-536C10.12, CAB39, CDC42P1, RP11-99A14.1, USP8P1, RPL19P11, CTB-159G17.4, THAP12P1, XIRP2, PSMD4P1, P2RY14, RAP1BP1,
RP11-642D6.1, CEP162, RP11-446H18.1, KIAA0825, OR10AD1, CENPIP1, XIRP1, DDX20, RP11-137N23.1, RP11-359B20.1, MRPL2P1, PRSS59P, SEPTIN7, RPL12P39, RP5-1073F15.1, RP11-60C6.3, DPRXP5, KLHL18, KCTD18, VDAC2P1, DEFB108B, MTND3P10, CUL1P1, GM2AP1, CENPUP2,
RP11-161N3.3, AC107982.4, MTMR12, ENPP7P5, AL022578.1, ZNF225, MTND4LP14, BIRC8, CTD-2146O16.1, VN1R74P, GPX6, BDP1P, NEMF, RP11-429P7.1, ERI1, C1orf87, RP11-1114A5.6, RPS10P18, NOX5, RP11-96J19.4, OVCH1, MSANTD2P1, SUPT20H, MRPL45P1, SLC25A5P9,
ZNF555, RP11-629P16.1, GRAMD4P2, OR4D5, FIP1L1, FCF1P3, OR6C5P, PGAM4P2, SLC66A2P1, POTEB, EEF1DP8, WAPL, OR8S21P, RP11-59E19.3, AC015688.3, OR51N1P, MTND6P20, MTCYBP20, OR11G2, MTND4P2, FABP5P10, RP11-101B14.4, KRTAP26-1, RP11-126F18.2, PNPT1P2,
FABP3P2, RP11-228G3.1, RP11-313I2.8, RP11-792A8.3, PABPC1P1, CYCSP8, U66059.29, IMMP1LP2, TRBV21OR9-2, YME1L1P1, RP11-321E2.6, RPS27P5, VN1R79P, ZNF234, MTND4LP2, SIGLEC28P, RP11-162D9.1, SEPTIN14P1, CTD-2063L20.1, RP11-723C11.2, SALL4P5, DEFB122, RP11-603K19.1, RP11-598F17.2, RP11-529A4.15,
RP11-557F20.2, RP11-399D15.1, RP11-429O2.1, XKR6, SLX9P3, ZNF565, PSAT1P4, MTRF1LP1, PRELID3BP8, RP11-123C5.5, HNRNPA1P17, SLC7A15P, RP11-1217F2.20, CTC-360J11.7, ECM1P2, TMEM114, ACTL7B, MAP3K7, HMGN2P13, DPPA5P1, TAAR9, BCAR1P1, AC096553.5, RBL1, CTD-2315A10.2
